Organism: Schizosaccharomyces pombe
Source: PomBase single-locus phenotype annotations

Genes whose perturbation gives this phenotype (1):
- pcs2 (phytochelatin synthetase): pcs2delta (deletion, cell growth assay) PMID:10368185

Phenotype: normal growth on silver ions
A phenotype in which vegetative cell population growth is normal (i.e. indistinguishable from wild type) in a medium containing silver ions.
Identifier: FYPO:0003510
Synonyms: normal cell population growth in presence of silver ions; normal cell population growth on silver ions; normal vegetative cell population growth on silver ions
Parent terms: is a normal vegetative cell population growth
